# phosphatidylinositol-4-phosphate phosphatase activity

Organism: Aspergillus nidulans FGSC A4
Source: Gene Ontology annotations
Aspect: molecular function
Evidence codes: IBA biological aspect of ancestor; IEA electronic annotation

Catalysis of the reaction: a 1,2-diacyl-sn-glycero-3-phospho-(1D-myo-inositol 4-phosphate) + H2O = a 1,2-diacyl-sn-glycero-3-phospho-(1D-myo-inositol) + phosphate.

Genes annotated directly (2):
- ANIA_00925 (SacI domain protein): enables, IBA
- ANIA_03841 (putative phosphoinositide phosphatase (Sac1)): enables, IBA; IEA

Identifier: GO:0043812
Synonyms: phosphatidylinositol 4-phosphate phosphatase activity
Parent terms: is a phosphatidylinositol phosphate 4-phosphatase activity; is a phosphatidylinositol monophosphate phosphatase activity
